Disease: glycine N-methyltransferase deficiency
Species: Rattus norvegicus
Database: Alliance of Genome Resources disease annotations
Description: A hypermethioninemia characterized by autosomal recessive inheritance of persistent isolated hypermethioninemia without cystathionine beta-synthase deficiency, tyrosinemia type I, or liver disease that has material basis in homozygous or compound heterozygous mutation in the GNMT gene on chromosome 6p21.
Identifier: DOID:0111037
Synonyms: GNMT deficiency; GNMT-related condition; hypermethioninemia due to glycine N-methyltransferase deficiency; hypermethioninemia due to GNMT deficiency
Parent terms: is a hypermethioninemia
Evidence codes: IEA electronic annotation

Associated genes (1):
- Gnmt (glycine N-methyltransferase): implicated via orthology, IEA based on GNMT (Hsa), Gnmt (Mmu)
